Organism: Homo sapiens
Source: DisGeNET, all sources
Class: Sign or Symptom

Score below 0.1, mostly text-mined (12):
- ACR (acrosin)
- BCHE (butyrylcholinesterase)
- CRP (C-reactive protein)
- GLA (galactosidase alpha)
- IL1R1 (interleukin 1 receptor type 1)
- CXCL8 (C-X-C motif chemokine ligand 8)
- IL13 (interleukin 13)
- KCNJ3 (potassium inwardly rectifying channel subfamily J member 3)
- KCNJ6 (potassium inwardly rectifying channel subfamily J member 6)
- KCNS1 (potassium voltage-gated channel modifier subfamily S member 1)
- TNF (tumor necrosis factor)
- KCNK9 (potassium two pore domain channel subfamily K member 9)

Disease: Mastodynia
UMLS: C0024902
